Compound: CYCLAZOSIN
Species: Homo sapiens
Database: Probes & Drugs

Targets (9):
- ADRA2A (adrenoceptor alpha 2A): biochemical pActivity 6.0
- ADRA1B (adrenoceptor alpha 1B): inverse agonist; biochemical pActivity 9.3; cellular pActivity 9.68
- ADRA1A (adrenoceptor alpha 1A): antagonist; biochemical pActivity 8.4; cellular pActivity 8.09
- ADRA1D (adrenoceptor alpha 1D): inverse agonist; biochemical pActivity 9.2; cellular pActivity 9.13
- ADRA2B (adrenoceptor alpha 2B): biochemical pActivity 6.0
- CSN2 (casein beta): biochemical pActivity 9.85
- DRD2 (dopamine receptor D2): biochemical pActivity 5.08
- HTR1A (5-hydroxytryptamine receptor 1A): biochemical pActivity 5.21
- ADRA2C (adrenoceptor alpha 2C): biochemical pActivity 6.0
